Organism: Arabidopsis thaliana
Source: Gene Ontology annotations
Aspect: biological process
Evidence codes: IGI genetic interaction; IMP mutant phenotype

Genes annotated directly (2):
- AT1G26800 (RING/U-box superfamily protein): involved in, IGI with SRR1 PMID:41271974
- VRN5 (Fibronectin type III domain-containing protein): involved in, IMP PMID:17114575

Further genes annotated to more specific terms (3):
- CUL4 (cullin4)
- GA20OX1 (2-oxoglutarate (2OG) and Fe(II)-dependent oxygenase superfamily protein)
- SPA1 (SPA (suppressor of phyA-105) protein family)

GO term: short-day photoperiodism
Any process that results in a change in state or activity of an organism (in terms of movement, secretion, enzyme production, gene expression, etc.) as a result of detection of, or exposure to, a day length that falls short of a particular duration known as the 'critical day length'. The critical day length varies between species. Although the term short-day is used, most species actually respond to the duration of the night, so that the response will occur when a period of darkness exceeds the number of hours defined by 24 hours minus the critical day length.
Identifier: GO:0048572
Synonyms: long-night photoperiodism; response to long-night; response to short-day
Parent terms: is a photoperiodism
Child terms with annotated genes: short-day photoperiodism, flowering (4)
